ATP6V0A1
Homo sapiens, Harmonizome dataset Pathway Commons Protein-Protein Interactions

ATPase, H+ transporting, lysosomal V0 subunit a1. This gene encodes a component of vacuolar ATPase (V-ATPase), a multisubunit enzyme that mediates acidification of eukaryotic intracellular organelles. V-ATPase dependent organelle acidification is necessary for such intracellular processes as protein sorting, zymogen activation, receptor-mediated endocytosis, and synaptic vesicle proton gradient generation. V-ATPase is composed of a cytosolic V1 domain and a transmembrane V0 domain. The V1 domain consists of three A and three B subunits, two G subunits plus the C, D, E, F, and H subunits. The V1 domain contains the ATP catalytic site. The V0 domain consists of five different subunits: a, c, c', c", and d. Additional isoforms of many of the V1 and V0 subunit proteins are encoded by multiple genes or alternatively spliced transcript variants. This gene encodes one of three A subunit proteins and the encoded protein is associated with clathrin-coated vesicles. Three transcript variants encoding different isoforms have been found for this gene. [provided by RefSeq, Jul 2008] (NCBI Entrez Gene Database, 535)

Link: http://www.ncbi.nlm.nih.gov/gene/535
Set type: interacting protein
Association: protein-protein associations from low-throughput or high-throughput protein-protein interaction data
Measurement: association by data aggregation

Genes (74):
CHMP1A, LAMTOR1, S100A11, CHMP3, RPS18, NONO, CHMP4B, GGH, MRPL50, ATP6V1A, NCSTN, PA2G4, STOM, STX8, CD63, CHMP1B, BANF1, MITD1, SRSF3, RRAS, ATP6V1C1, RALB, RAB35, RAB22A, DNAJC13,
TACSTD2, SERPINA3, CHMP5, ATP6V1H, LAMP2, CTSD, ATP6V1B2, LAMP1, MRPL46, SLC35F6, UBC, VAMP8, MYOF, TMEM192, MYO1D, GBA1, SCARB2, ATP6V1D, VTI1B, ATP6V1B1, CHMP2B, CLIC1, PTRH2, VAMP7, FTH1,
MRPL44, MYO3B, VAMP2, FLOT1, SLC30A5, TMOD3, TM9SF1, MYO1B, ZNF267, GNB1, SCFD1, IST1, MARCKSL1, ATP6V1E1, PKP4, RPS15, DNAJC5, TFRC, SEH1L, PLBD1, SNX4, SLC25A3, CD9, ATP6V1G1
